M16.85
Homo sapiens, BloodGen3 blood transcription modules

Module aggregate: A32
Method: co-expression across 16 blood transcriptome conditions

Genes (24):
ZNF503, TUFT1, NEK3, KCTD12, NIBAN2, ANG, PLA2G15, RNASE4, SIGLEC16, SMTN, HOXA9, DUSP10, SRD5A1, LRP1, EOGT, SUOX, SLC67A1-AS, SLC2A9, PLCB1, ABCD1, HS.121525, ZNF322, MARCO, HOMER3
